# primary hyperoxaluria type 2 pathway

Organism: Homo sapiens
Source: Rat Genome Database Pathway Ontology annotations
Evidence codes: EXP inferred from experiment

Hyperoxaluria results from alteration in the glyoxylate metabolic pathway. Type 2 is due to mutations in the glyoxylate reductase/hydroxypyruvate reductase (GRHPR) enzyme.

Genes annotated directly: EXP from SMPDB (22):
- ACACA (acetyl-CoA carboxylase alpha)
- ACAT1 (acetyl-CoA acetyltransferase 1)
- ACOT12 (acyl-CoA thioesterase 12)
- ACSS2 (acyl-CoA synthetase short chain family member 2)
- ACYP1 (acylphosphatase 1)
- AKR1B1 (aldo-keto reductase family 1 member B)
- ALDH2 (aldehyde dehydrogenase 2 family member)
- DLAT (dihydrolipoamide S-acetyltransferase)
- DLD (dihydrolipoamide dehydrogenase)
- GLO1 (glyoxalase I)
- GRHPR (glyoxylate and hydroxypyruvate reductase)
- HAGH (hydroxyacylglutathione hydrolase)
- LDHAL6A (lactate dehydrogenase A like 6A)
- LDHD (lactate dehydrogenase D)
- MDH1 (malate dehydrogenase 1)
- ME1 (malic enzyme 1)
- ME2 (malic enzyme 2)
- PC (pyruvate carboxylase)
- PCK1 (phosphoenolpyruvate carboxykinase 1)
- PDHA1 (pyruvate dehydrogenase E1 subunit alpha 1)
- PDHB (pyruvate dehydrogenase E1 subunit beta)
- PKLR (pyruvate kinase L/R)

Identifier: PW:0001783
Synonyms: primary hyperoxaluria type 2 disease pathway
Parent terms: is a primary hyperoxaluria pathway
